Organism: Homo sapiens
Source: ChEA3 tissue library, skin
Content: genes co-expressed with the factor in samples of this tissue

Co-expressed genes (300):
AC007325.2, PHYHIP, RAPGEFL1, COBL, CELSR2, HSD11B2, EVPL, ZBTB7B, CASZ1, SPTBN2, BNIPL, LRP4, IMPA2, CAMSAP3, VIPR1, TENT5B, PLA2G4F, TINCR, TRIM29, ALDH3A2, MYH14, GPRIN2, CEBPA, FGFR3, IL20RA,
RAB40C, SACK1G, NOTCH3, FBXL16, TACC2, CDC42BPG, PARD6G, B4GALNT3, PARD3, EPHB6, IFFO2, PPFIA3, PAK6, HS3ST6, CAPNS2, FOXN1, SACK1F, ARHGEF4, CHP2, EFNA3, ADGRF4, GATA3, PKP1, BICDL1, MFSD2A,
LY6D, LFNG, RXRA, ARHGEF37, ZNF750, ABLIM2, KLRG2, NECTIN4, KCNK7, S1PR5, IL22RA1, CARMIL3, SACK1C, DEGS2, PPP1R13L, ACVR1B, FHIP1A, INAVA, BSPRY, KLC3, SH3RF2, JUP, TXNIP, EPHB3, BICD2,
GRHL3, CLDN1, PKP3, IL20RB, HIP1R, TTC22, ANO8, ESRP2, EPN2, CERS3, NBEAL2, IL34, PDZD2, PAIP2B, ARHGAP40, CACNA1H, TRIM35, ETS2, IL37, ANKRD35, PPL, SERPINA12, TGM5, PIK3C2B, BRD1,
ZBTB7C, OVOL2, PRODH, VAV3, LMNTD2, PLEKHG5, PERP, FHDC1, KIAA1671, WFDC5, FAM89A, HR, ANO9, SPINT1, IL17RE, DACT2, SLC2A1, TSNARE1, DUOX1, LAMB4, SLC46A2, DMKN, CWH43, ESPN, IL36R,
GRB7, C1orf21, FGFR2, YBX3, CXADR, PPP2R2C, CTDSPL, NEO1, GDPD2, RP11-98L5.5, FRAT2, BBOX1, MAPK13, LLGL2, RALBP1, PTK2B, POU3F1, KCTD15, TPPP, MAP7, WNT4, CYP4F12, NOTCH1, ALOXE3, LAD1,
TEF, RBBP8NL, TRPV6, RORC, GRHL2, SH3GLB2, CGN, SYTL1, KPLCE, LGALSL, CDHR1, ARHGEF5, PTK6, GAREM1, RALGDS, ERBB2, RDH12, KLK11, RHOV, ESRP1, NOD2, DAPL1, PLEKHN1, HOPX, SLC22A23,
KIFC2, ALS2CL, CRY2, DEGS1, CYP26B1, IRX4, LTB4R2, CRYBG2, GULOP, ZBTB16, CTNNBIP1, LONRF1, RAB25, EPHX2, TP53AIP1, ASCL2, PER1, ARHGAP27, PGLYRP3, TMEM184A, IGSF9, C6orf132, LCE5A, POU2F3, EFNA1,
AFDN, LCE1C, DUOXA1, KLF4, EGLN3, EPS8L1, BCL6, WNK2, DLX5, ARHGEF10L, IRX3, DSC3, LGALS7B, POF1B, SDR16C5, IL18, ATG16L2, KRT1, NHSL3, EPPK1, LGALS7, DLL1, ASPG, TRIM7, F11R,
PDK4, DSC1, RIPK4, SACK1H, PCDH1, CA12, GOLGA2P7, RTN4RL1, UNC93A, DCST2, OVCH2, NECTIN1, LIPM, DDR1, AQP3, ULK3, VANGL2, HOOK1, SLC39A2, ANXA9, SOX21, CDH1, JAG2, PPP1R13B, RP11-599B13.9,
CALCOCO1, KRT10, ABLIM1, THEM5, DGCR2, TACSTD2, TMEM79, RAB11FIP4, GGT6, JMJD7-PLA2G4B, BICDL2, LCE2B, DSP, EPHA1, TIAM1, ABTB3, NEURL1B, LYPD3, SPTSSB, ASPRV1, PIM1, ANXA8L1, RNF44, ENSA, N4BP3,
ALOX12B, SP6, MKNK2, PIK3IP1, CH507-42P11.8, AUTS2, TET3, SP8, EPB41L4B, LIMK2, GCSAM, KLK1, EXOC6B, NMNAT3, SCEL, AHNAK2, PTPN3, FOXN3, EFS, DOCK3, CCDC120, SACK1B, IRX5, NKPD1, ATL2

Transcription factor: MYCL (MYCL proto-oncogene, bHLH transcription factor)
